Organism: Homo sapiens
Source: Harmonizome dataset GeneRIF Biological Term Annotations
Set type: biological term
Association: gene-biological term associations from literature-supported statements describing functions of genes
Measurement: association by literature curation

Genes (8):
- CSF3 (colony stimulating factor 3)
- EEF2K (eukaryotic elongation factor 2 kinase)
- HSF1 (heat shock transcription factor 1)
- HSPD1 (heat shock protein family D (Hsp60) member 1)
- NPY (neuropeptide Y)
- SCN4A (sodium voltage-gated channel alpha subunit 4)
- TRPM8 (transient receptor potential cation channel subfamily M member 8)
- VEGFA (vascular endothelial growth factor A)

Set: cooling
